# Usher syndrome type 1D

Organism: Caenorhabditis elegans
Source: Alliance of Genome Resources disease annotations
Evidence codes: IEA electronic annotation

An Usher syndrome type 1 that has material basis in homozygous or compound heterozygous mutation in the CDH23 gene on chromosome 10q22.

Associated genes (1):
- cdh-5 (Cadherin domain-containing protein): implicated via orthology, IEA based on PCDH15 (Hsa)

Identifier: DOID:0110831
Synonyms: USH1D; Usher syndrome, type ID
Parent terms: is a digenic disease; is a Usher syndrome type 1
